Tyrosine-protein kinase SYK (SYK)
Therapeutic Target Database, successful target

Gene: SYK
Synonyms: p72-Syk; Spleen tyrosine kinase
Class: Kinase
EC number: EC 2.7.10.2
Function: Regulates several biological processes including innate and adaptive immunity, cell adhesion, osteoclast maturation, platelet activation and vascular development. Assembles into signaling complexes with activated receptors at the plasma membrane via interaction between its SH2 domains and the receptor tyrosine-phosphorylated ITAM domains. The association with the receptor can also be indirect and mediated by adapter proteins containing ITAM or partial hemITAM domains. The phosphorylation of the ITAM domains is generally mediated by SRC subfamily kinases upon engagement of the receptor. More rarely signal transduction via SYK could be ITAM-independent. Direct downstream effectors phosphorylated by SYK include VAV1, PLCG1, PI-3-kinase, LCP2 and BLNK. Initially identified as essential in B-cell receptor (BCR) signaling, it is necessary for the maturation of B-cells most probably at the pro-B to pre-B transition. Activated upon BCR engagement, it phosphorylates and activates BLNK an adapter linking the activated BCR to downstream signaling adapters and effectors. It also phosphorylates and activates PLCG1 and the PKC signaling pathway. It also phosphorylates BTK and regulates its activity in B-cell antigen receptor (BCR)-coupled signaling. In addition to its function downstream of BCR plays also a role in T-cell receptor signaling. Plays also a crucial role in the innate immune response to fungal, bacterial and viral pathogens. It is for instance activated by the membrane lectin CLEC7A. Upon stimulation by fungal proteins, CLEC7A together with SYK activates immune cells inducing the production of ROS. Also activates the inflammasome and NF-kappa-B-mediated transcription of chemokines and cytokines in presence of pathogens. Regulates neutrophil degranulation and phagocytosis through activation of the MAPK signaling cascade. Required for the stimulation of neutrophil phagocytosis by IL15. Also mediates the activation of dendritic cells by cell necrosis stimuli. Also involved in mast cells activation. Involved in interleukin-3/IL3-mediated signaling pathway in basophils. Also functions downstream of receptors mediating cell adhesion. Relays for instance, integrin-mediated neutrophils and macrophages activation and P-selectin receptor/SELPG-mediated recruitment of leukocytes to inflammatory loci. Plays also a role in non-immune processes. It is for instance involved in vascular development where it may regulate blood and lymphatic vascular separation. It is also required for osteoclast development and function. Functions in the activation of platelets by collagen, mediating PLCG2 phosphorylation and activation. May be coupled to the collagen receptor by the ITAM domain-containing FCER1G. Also activated by the membrane lectin CLEC1B that is required for activation of platelets by PDPN/podoplanin. Involved in platelet adhesion being activated by ITGB3 engaged by fibrinogen. Together with CEACAM20, enhances production of the cytokine CXCL8/IL-8 via the NFKB pathway and may thus have a role in the intestinal immune response. Non-receptor tyrosine kinase which mediates signal transduction downstream of a variety of transmembrane receptors including classical immunoreceptors like the B-cell receptor (BCR).

Drugs by highest clinical status
Approved: Fostamatinib (modulator)
Phase 3: Fostamatinib disodium (inhibitor)
Phase 2: GS-9876 (inhibitor); GS-9973 (modulator); Cevidoplenib; TAK-659 (inhibitor); Cerdulatinib (modulator)
Phase 1/2: HM43239; ALXN2075
Phase 1: SKI-O-703 (inhibitor); PRT6207 (modulator); GSK2646264 (inhibitor); PRT-062607 (inhibitor); BI 894416; HMPL-523; PUR1800
Clinical trial: tamatinib (inhibitor)
Patented: Pyrimidopyridazinone derivative 1 (inhibitor); Pyrrolo-pyrazine derivative 3 (inhibitor); Pyrrolo-pyrazine derivative 4 (inhibitor); Pyrimidopyridazinone derivative 2 (inhibitor)
Discontinued in Phase 2: R-343 (inhibitor)
Discontinued in Phase 1: PF-3526299 (inhibitor)
Investigative: CG-103065 (inhibitor); VRT-750018 (inhibitor); PRT-060318 (inhibitor); N-Benzyl-4-(2,5-dihydroxy-benzylamino)-benzamide (inhibitor); DNX-2000 (inhibitor); SBB007833 (inhibitor); PMID23312943C21 (inhibitor); K00592a (inhibitor); PMID17600705C23 (inhibitor); ELLAGIC ACID (inhibitor)
